# large femur head

Organism: Mus musculus
Source: Mouse Genome Informatics, Mammalian Phenotype annotations of single-gene genotypes

increased size of the femur head

Genes whose perturbation gives this phenotype (1):
- Fgfr3 (fibroblast growth factor receptor 3): Fgfr3<tm1Led>/Fgfr3<tm1Led> PMID:8601314

Identifier: MP:0030792
Synonyms: enlarged femoral head; enlarged femur head; increased femur head size; large femoral head
Parent terms: is a abnormal femur head morphology
